Organism: Homo sapiens
Source: Gene Ontology annotations
Aspect: molecular function
Further genes annotated only to more specific terms: 1517
Evidence codes: IDA direct assay

Genes annotated directly (2):
- BCL11A (BCL11 transcription factor A): enables, IDA (has input HBG2; occurs in erythrocyte; has input HBG1; occurs in erythrocyte; has input HBZ) PMID:29606353
- LIN54 (lin-54 DREAM MuvB core complex component): enables, IDA PMID:27465258

GO term: transcription regulatory region nucleic acid binding
Binding to a nucleic acid region that regulates a nucleic acid-based process. Such processes include transcription, DNA replication, and DNA repair.
Identifier: GO:0001067
Parent terms: is a nucleic acid binding
Child terms with annotated genes: transcription cis-regulatory region binding (1518); regulatory region RNA binding (1)
